MP_CRYPTS_OF_LIEBERKUHN_ABSCESSES
Mus musculus, MSigDB 2026.2.Mm, Mammalian Phenotype Ontology

an exudate collection associated with inflammation in the crypts of Lieberkuhn of the intestinal mucosa; often associated with ulcerative colitis

Exact source: MP:0000491

Members (9):
- Abcb1a (ATP-binding cassette, sub-family B member 1A)
- Cftr (CF transmembrane conductance regulator)
- Foxp3 (forkhead box P3)
- Gfus (GDP-L-fucose synthase)
- Il2 (interleukin 2)
- Pik3cd (phosphatidylinositol-4,5-bisphosphate 3-kinase catalytic subunit delta)
- Rc3h1 (RING CCCH (C3H) domains 1)
- Was (Wiskott-Aldrich syndrome)
- Wipf1 (WAS/WASL interacting protein family, member 1)
